Organism: Mus musculus
Source: miEAA, miRPathDB GO Biological process mature

microRNAs (4):
mmu-miR-207 mmu-miR-337-3p mmu-miR-344-3p mmu-miR-344c-3p

microRNA set: N-terminal peptidyl-serine acetylation
